Relations of Homo sapiens LINC02915 in MSigDB transcription factor motif sets, through Pathway Commons

LINC02915 has its expression controlled by LEF1; STAT5B.